Compound: eriodictyol chalcone
Species: Homo sapiens
Database: Probes & Drugs

Targets (5):
- ALOX5 (arachidonate 5-lipoxygenase): cellular pActivity 6.85
- ARG1 (arginase 1): biochemical pActivity 4.01
- PTGS1 (prostaglandin-endoperoxide synthase 1): cellular pActivity 6.85
- PTGS2 (prostaglandin-endoperoxide synthase 2): cellular pActivity 6.85
- TAS2R14 (taste 2 receptor member 14): agonist; biochemical pActivity 4.39
